# blocking

Organism: Homo sapiens
Source: Harmonizome dataset GeneRIF Biological Term Annotations
Set type: biological term
Association: gene-biological term associations from literature-supported statements describing functions of genes
Measurement: association by literature curation

Genes (544):
ABCC4, ACKR3, ADCY9, AGER, AGTR1, AIFM1, AKT1, ALCAM, ANGPT1, ANGPT2, ANGPTL4, ANXA1, APC, APOBEC3G, APP, ARHGAP1, ASAH2, ATF3, ATM, ATRX, ATXN3, BAK1, BAX, BBC3, BCL2,
BCL2L1, BCL2L11, BCL6, BCR, BHLHE40, BMP7, BMPR1A, BMPR1B, BNIP3, BRCA1, BRI3, BRMS1, BSG, BST2, BTN3A1, C3, CA2, CACNA1H, CACNG2, CALCA, CALR, CAPN3, CASP1, CASP3, CASP7,
CASP8, CASP9, CCL2, CCL3L1, CCL5, CCN1, CCN2, CCND1, CCR7, CD14, CD151, CD1A, CD1B, CD1C, CD200, CD200R1, CD209, CD244, CD274, CD28, CD36, CD40LG, CD44, CD48, CD59,
CD99, CDH1, CDKN1A, CDKN1B, CDKN2A, CDX1, CDX2, CEBPA, CEBPB, CETN2, CFI, CFLAR, CFTR, CHEK2, CHFR, CHUK, CIITA, CISD1, CLCNKA, CLCNKB, CLIC1, CLU, CNOT8, CNR1, CNR2,
COL6A2, CREG1, CRIPTO, CRLF2, CSNK2B, CTBP1, CTCF, CTF1, CTLA4, CTNNB1, CTSL, CUL7, CXCL12, CXCL6, CXCL8, CXCR1, CXCR2, CXCR4, CYBB, CYP1B1, DCLRE1C, DCPS, DEFB103B, DIABLO, DKK1,
DLC1, DLL4, DMBT1, DMPK, DNM1L, DRAP1, DUSP16, E2F1, EAF2, EDN1, EEF1A1, EGF, EGFR, EIF2AK2, EIF4E, EIF4G1, ELAVL1, ENG, EP300, EPAS1, EPHB2, EPO, ERBB2, ERBB3, ERCC1,
ESPL1, ESR1, ESR2, ESRRA, ETV6, F10, F2, F2R, F3, F7, F8, FADD, FAM20C, FAS, FASLG, FBXO5, FCGRT, FCMR, FGF10, FGFR1, FGFR3, FGL2, FHIT, FIS1, FLT1,
FLT4, FOLR1, FOS, FOXM1, FOXO4, FSCN1, FUT5, GC, GLI1, GNA13, GRB2, GRIK2, GRP, GSK3B, GSN, GSTP1, GZMA, GZMB, GZMH, H3C11, HAVCR1, HAVCR2, HELB, HERC5, HGF,
HIF1A, HLA-DPB1, HMGA1, HMGB1, HMOX1, HNRNPK, HSF1, HSP90AA1, HSPA1A, HSPA5, HSPA8, HSPB1, HTRA1, HTT, HYOU1, ICAM1, ID1, IFNB1, IFNG, IGF1, IGF1R, IGF2, IGFBP2, IGFBP3, IGFBP4,
IKBKB, IKBKE, IKBKG, IKZF3, IL10, IL10RB, IL11, IL17A, IL1B, IL20RA, IL24, IL25, IL26, IL2RA, IL4, IL4I1, IL6, IL7R, IRF1, IRF3, ISG15, ITGA2, ITGA4, ITGA5, ITGAM,
ITGAV, ITGB1, ITGB2, ITGB5, ITLN1, ITM2B, JAK2, KCNA3, KCNH2, KCNK2, KCNN4, KCTD15, KDR, KIFC3, KIR3DL1, KLF5, KLF8, KLHDC1, KLHL24, KLRK1, KMT2A, KMT5A, L1CAM, LCN2, LEF1,
LEP, LEPR, LGALS1, LGALS3, LGALS9, LIF, LILRB1, LILRB2, LIN28A, LMNA, LOC728931, LOX, LPL, LTB, MAP2K1, MAP2K6, MAP3K7, MAPK1, MAPK14, MAPK3, MAPK7, MAPK8, MAPK9, MAPT, MARCHF5,
MAVS, MCL1, MCOLN1, MDM2, MECOM, MED21, MERTK, MET, MFN1, MGAT5, MIR146A, MIR150, MIR18A, MIR200C, MIR204, MIR218-1, MIR218-2, MIR27A, MIR301A, MIR301B, MIR491, MIR99A, MIXL1, MKNK1, MLANA,
MLH1, MLXIP, MMP14, MMP2, MMP9, MN1, MST1R, MTDH, MTOR, MUC1, MYC, MYOG, NANOG, NCF1, NCOR1, NDEL1, NECTIN1, NEWENTRY, NFE2L2, NFKB1, NFKBIA, NHERF1, NMT1, NMT2, NODAL,
NOG, NOLC1, NOS3, NOTCH1, NPC1L1, NPPC, NPR3, NQO1, NR1H3, NR1I2, NR2C2AP, NR3C1, NR4A1, NRAS, NTRK2, OCLN, ODC1, OGG1, OLFM4, OSTN, PAEP, PAFAH1B1, PAK1, PANX1, PARP1,
PCLAF, PCNT, PCSK9, PDCD1, PDCD4, PDGFRB, PIBF1, PICK1, PIK3CA, PIK3CG, PIM1, PIM2, PIM3, PLA2G4A, PLXND1, PML, POLM, POU5F1, PPARG, PPM1D, PPP1R10, PPP1R13L, PPP1R15A, PRAME, PRDM1,
PRKCA, PRKCD, PRKCQ, PRKDC, PRKG1, PRKG2, PRL, PROCR, PSMB9, PSME3, PTBP1, PTEN, PTGER2, PTGS2, PTHLH, PTK2, PTPA, PTTG1, PVR, RAB27B, RAB5A, RAC1, RAD51, RANBP2, RARA,
RASSF1, RB1, RBM7, RCOR1, RELA, REST, RET, RETN, RGS3, RGS5, RHEB, RHOA, RNASE7, RNH1, RORA, RPS3, RPS6KB1, RUNX1, RUNX1T1, RUNX3, S100B, SAT1, SELL, SELPLG, SEMA3B,
SEMA3E, SERPINA1, SFTPA1, SKA2, SKI, SLAMF6, SLAMF7, SLC7A6, SLPI, SMAD7, SMARCC1, SMARCD3, SMARCE1, SMG1, SOCS3, SP1, SPON2, SPP1, SRC, SRCIN1, SSBP1, STAT1, STAT3, TAB2, TAB3,
TAC1, TACC3, TACR1, TAOK2, TBC1D25, TBK1, TCF7L2, TCL1A, TEAD4, TEK, TFAP2A, TFPI, TGFB1, TGFBR1, TGM2, THBS1, THY1, TIAM1, TIMD4, TIRAP, TLR2, TLR3, TLR4, TLR9, TMEM14A,
TNF, TNFAIP3, TNFRSF11B, TNFRSF1B, TNFRSF4, TNFRSF9, TNFSF10, TNFSF13, TNFSF14, TNFSF4, TOLLIP, TOP2A, TP53, TP63, TP73, TPM2, TPP1, TPPP, TRAF6, TRAP1, TRIM5, TRIP12, TSPO, TUBA1B, UCA1,
USF2, USP7, USP9X, VAMP7, VCAM1, VDAC1, VEGFA, VTN, WIF1, WNT11, WNT5A, WWTR1, XIAP, XRCC6P2, YBX1, YY1, ZBP1, ZBTB17, ZEB1
